microRNA set: PcG protein complex (GO:0031519)
Species: Homo sapiens
Database: miEAA, GO Annotations indirect mature

microRNAs (796):
hsa-miR-6755-5p, hsa-miR-146b-3p, hsa-miR-5004-5p, hsa-miR-4482-3p, hsa-miR-338-5p, hsa-miR-6774-3p, hsa-miR-568, hsa-miR-4751, hsa-miR-4739, hsa-miR-3617-3p, hsa-miR-599, hsa-miR-6818-3p, hsa-miR-1252-3p, hsa-miR-520g-5p, hsa-miR-30c-1-3p, hsa-miR-373-3p, hsa-miR-6885-3p, hsa-miR-516b-5p, hsa-miR-769-3p, hsa-miR-20a-5p, hsa-miR-6732-3p, hsa-miR-218-5p, hsa-miR-363-5p, hsa-miR-580-3p, hsa-miR-3689a-3p,
hsa-miR-130b-3p, hsa-miR-548o-3p, hsa-miR-5588-3p, hsa-miR-8064, hsa-miR-4789-3p, hsa-let-7f-5p, hsa-miR-552-5p, hsa-miR-421, hsa-miR-559, hsa-miR-127-5p, hsa-miR-548at-3p, hsa-miR-6870-3p, hsa-let-7c-3p, hsa-miR-7843-3p, hsa-miR-505-5p, hsa-miR-197-3p, hsa-miR-7154-3p, hsa-miR-33a-5p, hsa-miR-548ad-5p, hsa-miR-2115-5p, hsa-miR-3163, hsa-miR-550a-3p, hsa-miR-4999-3p, hsa-miR-6731-5p, hsa-miR-148b-5p,
hsa-miR-6776-3p, hsa-miR-4646-5p, hsa-miR-6877-5p, hsa-miR-7113-5p, hsa-miR-6876-5p, hsa-miR-4703-5p, hsa-miR-6827-5p, hsa-miR-6794-5p, hsa-miR-548ap-3p, hsa-miR-548t-3p, hsa-miR-103a-3p, hsa-miR-4753-3p, hsa-miR-377-5p, hsa-miR-6816-5p, hsa-miR-4699-3p, hsa-miR-454-3p, hsa-miR-2113, hsa-miR-190a-3p, hsa-miR-361-3p, hsa-miR-4423-3p, hsa-miR-4650-5p, hsa-miR-580-5p, hsa-miR-3180-3p, hsa-miR-25-3p, hsa-miR-4722-5p,
hsa-miR-934, hsa-miR-16-2-3p, hsa-miR-6831-5p, hsa-miR-6848-5p, hsa-miR-4728-5p, hsa-miR-548k, hsa-miR-196a-5p, hsa-miR-4740-5p, hsa-miR-6768-5p, hsa-miR-4714-5p, hsa-miR-6870-5p, hsa-miR-548o-5p, hsa-miR-6883-5p, hsa-miR-6835-3p, hsa-miR-4787-5p, hsa-miR-3155a, hsa-miR-296-3p, hsa-miR-5580-3p, hsa-miR-7702, hsa-miR-6754-5p, hsa-miR-624-3p, hsa-miR-548ay-5p, hsa-miR-378f, hsa-miR-548e-3p, hsa-miR-3614-3p,
hsa-miR-6741-3p, hsa-miR-548z, hsa-miR-6892-3p, hsa-miR-3605-3p, hsa-miR-6747-3p, hsa-miR-3978, hsa-miR-5010-3p, hsa-miR-744-5p, hsa-miR-518f-5p, hsa-miR-4251, hsa-miR-6852-5p, hsa-miR-4516, hsa-miR-3151-5p, hsa-miR-3613-3p, hsa-miR-548aa, hsa-miR-3175, hsa-miR-1321, hsa-miR-211-3p, hsa-miR-548ay-3p, hsa-miR-3692-3p, hsa-miR-384, hsa-miR-10a-5p, hsa-miR-548bb-3p, hsa-miR-873-3p, hsa-miR-628-3p,
hsa-miR-98-5p, hsa-miR-1299, hsa-miR-5692b, hsa-miR-1468-3p, hsa-miR-4499, hsa-miR-4436b-3p, hsa-miR-6812-3p, hsa-miR-608, hsa-miR-548c-5p, hsa-miR-4729, hsa-miR-6833-3p, hsa-let-7e-5p, hsa-miR-323a-3p, hsa-miR-4498, hsa-miR-548ap-5p, hsa-miR-4300, hsa-miR-5706, hsa-let-7c-5p, hsa-miR-4796-3p, hsa-miR-584-3p, hsa-miR-6799-3p, hsa-miR-302b-3p, hsa-miR-4280, hsa-miR-302a-3p, hsa-miR-1229-3p,
hsa-miR-6756-5p, hsa-miR-151a-3p, hsa-miR-7111-3p, hsa-miR-590-5p, hsa-miR-6842-5p, hsa-miR-6742-5p, hsa-miR-320a-3p, hsa-miR-4645-3p, hsa-miR-202-3p, hsa-miR-377-3p, hsa-miR-570-3p, hsa-miR-4755-3p, hsa-miR-940, hsa-miR-571, hsa-miR-30c-5p, hsa-miR-6499-3p, hsa-miR-6780a-5p, hsa-miR-548x-3p, hsa-miR-889-3p, hsa-miR-520g-3p, hsa-miR-548d-3p, hsa-miR-4721, hsa-miR-539-3p, hsa-miR-544b, hsa-miR-4696,
hsa-miR-130b-5p, hsa-miR-106a-5p, hsa-miR-204-3p, hsa-miR-524-5p, hsa-miR-193a-3p, hsa-miR-6761-5p, hsa-miR-6856-5p, hsa-miR-3122, hsa-miR-4803, hsa-miR-4704-5p, hsa-miR-939-3p, hsa-miR-497-5p, hsa-miR-183-5p, hsa-miR-4700-3p, hsa-miR-543, hsa-miR-15a-5p, hsa-miR-6507-5p, hsa-miR-5003-3p, hsa-miR-548ab, hsa-miR-557, hsa-miR-194-5p, hsa-miR-548ac, hsa-miR-5011-5p, hsa-miR-374b-3p, hsa-miR-6778-5p,
hsa-miR-4658, hsa-miR-1203, hsa-miR-381-5p, hsa-miR-5092, hsa-miR-3613-5p, hsa-miR-548f-5p, hsa-miR-1249-5p, hsa-miR-4537, hsa-miR-193b-3p, hsa-miR-6737-5p, hsa-miR-6797-5p, hsa-let-7d-5p, hsa-miR-4259, hsa-miR-6787-3p, hsa-miR-4643, hsa-miR-4697-5p, hsa-miR-9-5p, hsa-miR-3688-3p, hsa-miR-4692, hsa-miR-181a-5p, hsa-miR-4310, hsa-miR-939-5p, hsa-miR-1343-5p, hsa-miR-3976, hsa-miR-6812-5p,
hsa-miR-3977, hsa-miR-1238-5p, hsa-miR-7845-5p, hsa-miR-26b-5p, hsa-miR-6790-5p, hsa-miR-4638-3p, hsa-miR-4715-5p, hsa-miR-887-5p, hsa-miR-619-5p, hsa-miR-101-3p, hsa-miR-2467-5p, hsa-miR-548y, hsa-miR-8071, hsa-miR-5580-5p, hsa-miR-128-2-5p, hsa-miR-508-3p, hsa-miR-494-3p, hsa-miR-6757-3p, hsa-miR-3192-5p, hsa-miR-6090, hsa-miR-128-1-5p, hsa-miR-362-3p, hsa-miR-153-5p, hsa-miR-1207-5p, hsa-miR-4291,
hsa-miR-4314, hsa-miR-6838-5p, hsa-miR-6504-5p, hsa-miR-21-5p, hsa-miR-7976, hsa-miR-548x-5p, hsa-miR-1298-5p, hsa-miR-300, hsa-miR-6127, hsa-miR-1976, hsa-miR-526a-5p, hsa-miR-6825-5p, hsa-miR-4533, hsa-miR-4768-5p, hsa-miR-875-3p, hsa-miR-451b, hsa-miR-184, hsa-miR-455-3p, hsa-miR-5698, hsa-let-7g-5p, hsa-miR-431-5p, hsa-miR-5007-3p, hsa-miR-4701-5p, hsa-miR-627-5p, hsa-miR-6133,
hsa-miR-1323, hsa-miR-4666a-3p, hsa-let-7b-5p, hsa-miR-6742-3p, hsa-miR-5582-3p, hsa-miR-548a-3p, hsa-miR-6779-5p, hsa-miR-605-3p, hsa-miR-4531, hsa-miR-4446-3p, hsa-miR-7851-3p, hsa-miR-4524b-5p, hsa-miR-29a-3p, hsa-let-7a-5p, hsa-miR-423-5p, hsa-miR-223-5p, hsa-miR-30a-5p, hsa-miR-3664-5p, hsa-miR-2681-5p, hsa-miR-6792-5p, hsa-miR-520d-5p, hsa-miR-4495, hsa-miR-4763-3p, hsa-miR-9-3p, hsa-miR-146a-5p,
hsa-miR-140-3p, hsa-miR-3155b, hsa-miR-548am-3p, hsa-miR-3622a-3p, hsa-miR-548ae-5p, hsa-miR-6842-3p, hsa-miR-3168, hsa-miR-6787-5p, hsa-miR-92a-2-5p, hsa-miR-5590-3p, hsa-miR-6083, hsa-miR-5591-5p, hsa-miR-642a-5p, hsa-miR-4641, hsa-miR-5692c, hsa-miR-6516-5p, hsa-miR-5006-5p, hsa-miR-548ae-3p, hsa-miR-18a-3p, hsa-miR-924, hsa-miR-3133, hsa-miR-32-3p, hsa-miR-548aw, hsa-miR-7843-5p, hsa-miR-769-5p,
hsa-miR-6874-3p, hsa-miR-124-3p, hsa-miR-6809-3p, hsa-miR-548at-5p, hsa-miR-8085, hsa-miR-3646, hsa-miR-378e, hsa-miR-6783-3p, hsa-miR-3173-5p, hsa-miR-3680-3p, hsa-miR-4294, hsa-miR-92a-3p, hsa-miR-450a-2-3p, hsa-miR-331-3p, hsa-miR-548bb-5p, hsa-miR-34c-5p, hsa-miR-106b-5p, hsa-miR-548a-5p, hsa-miR-548i, hsa-miR-548l, hsa-miR-3652, hsa-miR-27b-5p, hsa-miR-493-5p, hsa-miR-151b, hsa-miR-5584-3p,
hsa-miR-4758-5p, hsa-miR-30d-5p, hsa-miR-3938, hsa-miR-6830-3p, hsa-miR-548ah-3p, hsa-miR-664a-3p, hsa-miR-671-5p, hsa-miR-3941, hsa-miR-518e-5p, hsa-miR-548az-5p, hsa-miR-95-5p, hsa-miR-615-3p, hsa-miR-301b-3p, hsa-miR-3660, hsa-miR-3161, hsa-miR-520h, hsa-miR-3184-5p, hsa-miR-4478, hsa-miR-205-5p, hsa-miR-548as-3p, hsa-miR-3689c, hsa-miR-539-5p, hsa-miR-4768-3p, hsa-miR-103a-2-5p, hsa-miR-2276-3p,
hsa-miR-4306, hsa-miR-6820-5p, hsa-miR-500b-3p, hsa-miR-548aj-3p, hsa-miR-4723-5p, hsa-miR-4651, hsa-miR-5689, hsa-miR-6129, hsa-miR-6735-5p, hsa-miR-1237-5p, hsa-miR-4795-5p, hsa-miR-708-5p, hsa-miR-4790-3p, hsa-miR-422a, hsa-miR-3149, hsa-miR-670-3p, hsa-miR-4795-3p, hsa-miR-6760-5p, hsa-miR-548as-5p, hsa-miR-3973, hsa-miR-6865-3p, hsa-miR-627-3p, hsa-miR-4488, hsa-miR-4457, hsa-miR-4659b-5p,
hsa-miR-6722-5p, hsa-miR-3611, hsa-miR-4477a, hsa-miR-1288-3p, hsa-miR-411-5p, hsa-miR-1224-5p, hsa-miR-511-3p, hsa-miR-4487, hsa-miR-24-3p, hsa-miR-6721-5p, hsa-miR-7-1-3p, hsa-miR-762, hsa-miR-328-3p, hsa-miR-378b, hsa-miR-4772-3p, hsa-miR-195-3p, hsa-miR-6795-5p, hsa-miR-17-5p, hsa-miR-548ak, hsa-miR-1304-3p, hsa-miR-4782-5p, hsa-miR-186-5p, hsa-miR-495-3p, hsa-miR-221-3p, hsa-miR-548g-5p,
hsa-miR-3689b-3p, hsa-miR-181c-5p, hsa-miR-520c-5p, hsa-miR-4458, hsa-miR-509-3p, hsa-miR-3177-5p, hsa-miR-4664-5p, hsa-miR-3622b-3p, hsa-miR-4776-3p, hsa-miR-548aq-5p, hsa-miR-27a-3p, hsa-miR-6788-5p, hsa-miR-4503, hsa-miR-195-5p, hsa-miR-6879-5p, hsa-miR-4743-5p, hsa-miR-185-5p, hsa-miR-6828-5p, hsa-miR-6846-5p, hsa-miR-6857-5p, hsa-miR-4756-5p, hsa-miR-379-5p, hsa-miR-378d, hsa-miR-6850-3p, hsa-miR-4775,
hsa-miR-545-3p, hsa-miR-1304-5p, hsa-miR-4262, hsa-miR-3619-5p, hsa-miR-3622b-5p, hsa-miR-4793-5p, hsa-miR-8485, hsa-miR-548h-5p, hsa-miR-34a-5p, hsa-miR-181d-5p, hsa-miR-5196-3p, hsa-miR-6828-3p, hsa-miR-548h-3p, hsa-miR-511-5p, hsa-miR-503-5p, hsa-miR-129-5p, hsa-miR-766-5p, hsa-miR-5682, hsa-miR-5692a, hsa-miR-4441, hsa-miR-1233-5p, hsa-miR-922, hsa-miR-3685, hsa-miR-6753-5p, hsa-miR-1269a,
hsa-miR-378i, hsa-miR-4778-5p, hsa-miR-4794, hsa-miR-4659a-5p, hsa-miR-548c-3p, hsa-miR-5589-3p, hsa-miR-224-3p, hsa-miR-548n, hsa-miR-633, hsa-miR-6077, hsa-miR-7977, hsa-miR-5197-5p, hsa-miR-4510, hsa-miR-585-5p, hsa-miR-30b-5p, hsa-miR-15b-5p, hsa-miR-6747-5p, hsa-miR-7-2-3p, hsa-miR-4801, hsa-miR-523-5p, hsa-miR-7847-3p, hsa-miR-7844-5p, hsa-miR-663a, hsa-miR-342-5p, hsa-miR-6881-3p,
hsa-miR-215-5p, hsa-miR-3064-3p, hsa-miR-6808-5p, hsa-miR-4517, hsa-miR-487b-3p, hsa-miR-6810-5p, hsa-miR-301a-3p, hsa-miR-6736-3p, hsa-miR-1-3p, hsa-miR-664a-5p, hsa-miR-324-3p, hsa-miR-450b-5p, hsa-miR-4733-5p, hsa-miR-4295, hsa-miR-548ah-5p, hsa-miR-6752-5p, hsa-miR-874-3p, hsa-miR-6766-5p, hsa-miR-34b-3p, hsa-miR-1911-3p, hsa-miR-652-3p, hsa-miR-519d-3p, hsa-miR-4317, hsa-miR-335-5p, hsa-miR-766-3p,
hsa-miR-6832-5p, hsa-miR-4672, hsa-miR-138-1-3p, hsa-miR-676-5p, hsa-miR-4500, hsa-miR-6793-3p, hsa-miR-651-3p, hsa-miR-151a-5p, hsa-miR-93-3p, hsa-miR-548aj-5p, hsa-miR-202-5p, hsa-miR-1208, hsa-miR-522-5p, hsa-miR-4485-5p, hsa-miR-548az-3p, hsa-miR-514a-5p, hsa-miR-5089-3p, hsa-miR-6799-5p, hsa-miR-3121-3p, hsa-miR-7-5p, hsa-miR-7159-3p, hsa-miR-6798-5p, hsa-miR-4434, hsa-miR-892b, hsa-miR-1200,
hsa-miR-877-3p, hsa-miR-128-3p, hsa-miR-4644, hsa-miR-7110-5p, hsa-miR-4522, hsa-miR-491-3p, hsa-miR-3922-5p, hsa-miR-149-5p, hsa-miR-29c-3p, hsa-miR-139-3p, hsa-miR-93-5p, hsa-miR-30e-5p, hsa-miR-548t-5p, hsa-miR-493-3p, hsa-miR-4254, hsa-miR-8066, hsa-miR-3123, hsa-miR-374a-5p, hsa-miR-138-2-3p, hsa-miR-4694-3p, hsa-miR-8055, hsa-miR-3162-5p, hsa-miR-378h, hsa-miR-484, hsa-miR-4463,
hsa-miR-16-5p, hsa-miR-1286, hsa-miR-519c-3p, hsa-miR-142-5p, hsa-miR-130a-3p, hsa-miR-4279, hsa-miR-3169, hsa-miR-4731-5p, hsa-miR-30c-2-3p, hsa-miR-3679-3p, hsa-miR-448, hsa-miR-2278, hsa-miR-200c-3p, hsa-miR-4777-3p, hsa-miR-507, hsa-miR-4722-3p, hsa-miR-4708-3p, hsa-miR-3148, hsa-miR-519b-3p, hsa-miR-4476, hsa-miR-1915-3p, hsa-miR-6071, hsa-miR-485-3p, hsa-miR-3196, hsa-miR-4524a-5p,
hsa-miR-452-5p, hsa-miR-548b-5p, hsa-miR-590-3p, hsa-miR-6165, hsa-miR-4514, hsa-miR-4777-5p, hsa-miR-4270, hsa-miR-4715-3p, hsa-miR-340-5p, hsa-miR-424-5p, hsa-miR-6086, hsa-miR-325, hsa-miR-31-5p, hsa-miR-885-3p, hsa-miR-6780a-3p, hsa-miR-4492, hsa-miR-6851-5p, hsa-miR-6778-3p, hsa-miR-3609, hsa-miR-637, hsa-miR-10b-5p, hsa-miR-219a-1-3p, hsa-miR-6130, hsa-miR-4430, hsa-miR-4719,
hsa-let-7a-2-3p, hsa-miR-2110, hsa-miR-203a-3p, hsa-miR-106b-3p, hsa-miR-3064-5p, hsa-miR-548d-5p, hsa-miR-6840-5p, hsa-miR-302c-5p, hsa-miR-148a-5p, hsa-miR-6758-5p, hsa-miR-3929, hsa-miR-29b-3p, hsa-miR-550b-3p, hsa-miR-411-3p, hsa-miR-3117-5p, hsa-miR-548aq-3p, hsa-miR-4422, hsa-miR-15a-3p, hsa-miR-4731-3p, hsa-let-7g-3p, hsa-miR-7157-5p, hsa-miR-6878-5p, hsa-miR-200b-3p, hsa-miR-5696, hsa-miR-4496,
hsa-miR-30b-3p, hsa-miR-466, hsa-miR-329-3p, hsa-miR-642a-3p, hsa-miR-3529-5p, hsa-miR-376c-3p, hsa-miR-5688, hsa-miR-6760-3p, hsa-miR-3180, hsa-miR-3666, hsa-miR-6079, hsa-miR-548ar-3p, hsa-miR-4635, hsa-miR-5590-5p, hsa-miR-4282, hsa-miR-589-3p, hsa-miR-423-3p, hsa-miR-182-5p, hsa-miR-335-3p, hsa-miR-873-5p, hsa-miR-573, hsa-miR-6764-5p, hsa-miR-607, hsa-miR-6893-5p, hsa-miR-27b-3p,
hsa-miR-1279, hsa-miR-655-5p, hsa-miR-155-5p, hsa-miR-5685, hsa-miR-6809-5p, hsa-miR-4515, hsa-miR-1909-5p, hsa-miR-920, hsa-miR-6756-3p, hsa-miR-1301-3p, hsa-miR-3927-3p, hsa-miR-1281, hsa-miR-2276-5p, hsa-miR-5189-3p, hsa-miR-519c-5p, hsa-miR-586, hsa-miR-6871-3p, hsa-miR-518d-5p, hsa-miR-3913-5p, hsa-miR-6819-5p, hsa-miR-4505, hsa-miR-6504-3p, hsa-miR-450a-1-3p, hsa-miR-3942-5p, hsa-miR-6727-3p,
hsa-miR-4523, hsa-miR-6804-5p, hsa-miR-519a-3p, hsa-miR-219a-2-3p, hsa-miR-214-3p, hsa-miR-514a-3p, hsa-miR-379-3p, hsa-miR-5787, hsa-miR-5703, hsa-miR-3157-3p, hsa-miR-526b-3p, hsa-miR-1277-5p, hsa-miR-6785-5p, hsa-miR-522-3p, hsa-let-7i-5p, hsa-miR-380-3p, hsa-miR-544a, hsa-miR-514b-3p, hsa-miR-6887-5p, hsa-miR-4690-3p, hsa-miR-375-3p, hsa-miR-3924, hsa-miR-6513-5p, hsa-miR-192-5p, hsa-miR-548j-3p,
hsa-miR-760, hsa-miR-20b-5p, hsa-miR-519b-5p, hsa-miR-3616-5p, hsa-miR-4324, hsa-miR-19a-3p, hsa-miR-1908-5p, hsa-miR-548ar-5p, hsa-miR-5003-5p, hsa-miR-1252-5p, hsa-miR-498-5p, hsa-miR-4691-3p, hsa-miR-378c, hsa-miR-378a-3p, hsa-miR-7111-5p, hsa-miR-6890-3p, hsa-miR-1269b, hsa-miR-4779, hsa-miR-3689d, hsa-miR-548av-5p, hsa-miR-1238-3p, hsa-miR-6506-5p, hsa-miR-330-5p, hsa-miR-1273h-5p, hsa-miR-4632-5p,
hsa-miR-337-3p, hsa-miR-6726-5p, hsa-miR-2355-5p, hsa-miR-125b-5p, hsa-miR-222-3p, hsa-miR-1343-3p, hsa-miR-4760-3p, hsa-miR-338-3p, hsa-miR-761, hsa-miR-548am-5p, hsa-miR-4733-3p, hsa-miR-3648, hsa-miR-6807-5p, hsa-miR-149-3p, hsa-miR-6515-3p, hsa-miR-323b-3p, hsa-miR-548f-3p, hsa-miR-4735-5p, hsa-miR-6745, hsa-miR-8054, hsa-miR-6857-3p, hsa-miR-519a-5p, hsa-miR-4524b-3p, hsa-miR-136-5p, hsa-miR-200c-5p,
hsa-miR-642b-3p, hsa-miR-154-5p, hsa-miR-19b-3p, hsa-miR-548g-3p, hsa-miR-7106-5p, hsa-miR-630, hsa-miR-3116, hsa-miR-548au-5p, hsa-miR-4284, hsa-miR-326, hsa-miR-548j-5p, hsa-miR-330-3p, hsa-miR-1247-3p, hsa-miR-5001-5p, hsa-miR-4716-3p, hsa-miR-3120-3p, hsa-miR-181b-5p, hsa-miR-216a-5p, hsa-miR-646, hsa-miR-548w, hsa-miR-3127-3p
